Organism: Caenorhabditis elegans
Source: Gene Ontology annotations
Aspect: biological process
Evidence codes: IBA biological aspect of ancestor

Genes annotated directly (2):
- elac-2 (Zinc phosphodiesterase ELAC protein 2 homolog;ribonuclease Z): involved in, IBA
- hpo-31: involved in, IBA

GO term: mitochondrial tRNA 3'-end processing
The process in which the 3' end of a pre-tRNA molecule is converted to that of a mature tRNA in the mitochondrion.
Identifier: GO:1990180
Synonyms: tRNA 3' processing in mitochondria; tRNA 3' processing in mitochondrion; tRNA 3'-end processing in mitochondria
Parent terms: is a mitochondrial RNA 3'-end processing; is a tRNA 3'-end processing; is a mitochondrial tRNA processing
